# establishment of apical/basal cell polarity

Organism: Drosophila melanogaster
Source: Gene Ontology annotations
Aspect: biological process
Evidence codes: IMP mutant phenotype

The specification and formation of the polarity of a cell along its apical/basal axis.

Genes annotated directly (2):
- Tbcb (Tubulin-binding cofactor B): involved in, IMP PMID:22855530
- baz (bazooka): involved in, IMP PMID:14569003; IMP PMID:20819933

Further genes annotated to more specific terms (6):
Dhc64C, yrt, Egfr, scrib, DCTN1-p150, aPKC

Identifier: GO:0035089
Parent terms: is a establishment or maintenance of apical/basal cell polarity; is a establishment of monopolar cell polarity
Child terms with annotated genes: establishment of epithelial cell apical/basal polarity (6)
